microRNA set: UGGGAGA
Species: Rattus norvegicus
Database: miEAA, miRBase Seed family mature

microRNAs (2):
- rno-miR-30c-2-3p
- rno-miR-30c-1-3p
